# ER to Golgi ceramide transport

Organism: Xenopus tropicalis
Source: Gene Ontology annotations
Aspect: biological process
Evidence codes: IBA biological aspect of ancestor; IEA electronic annotation

The directed movement of a ceramide from the endoplasmic reticulum (ER) to the Golgi. Ceramides are a class of lipid composed of sphingosine linked to a fatty acid.

Genes annotated directly (2):
- plekha8 (pleckstrin homology domain containing A8): involved in, IBA
- cert1 (ceramide transporter 1): acts upstream of or within, IEA | involved in, IBA

Identifier: GO:0035621
Synonyms: endoplasmic reticulum to Golgi ceramide transport; ER to Golgi ceramide translocation; non-vesicular ceramide trafficking
Parent terms: is a intracellular lipid transport; is a ceramide transport
